SLC25A18
Homo sapiens, Harmonizome dataset Pathway Commons Protein-Protein Interactions

solute carrier family 25 (glutamate carrier), member 18.  (NCBI Entrez Gene Database, 83733)

Link: http://www.ncbi.nlm.nih.gov/gene/83733
Set type: interacting protein
Association: protein-protein associations from low-throughput or high-throughput protein-protein interaction data
Measurement: association by data aggregation

Genes (486):
MRPS7, SYNJ2BP, MRPL50, CPT2, DHCR7, UFL1, PGRMC2, SUMO2, ABHD12, MRPL37, ATAD3B, RCN2, TECR, COX6C, SSR4, YWHAB, TMEM109, RAB7A, PCBP2, MRPS10, CANX, RUVBL2, ATP5MK, SNRPF, YWHAE,
POLR2H, MRPS35, MRPS17, MRPL14, TFAM, SLC25A5, BCAP31, SLC25A13, EIF4A1, VDAC2, C1QBP, SLC25A6, TFB1M, LYPLAL1, RPL21, PHB1, EPRS1, EEF1G, MRPL47, RPL29, FLAD1, SLC16A1, PPP2R1A, ACOT9, HNF4A,
SLIRP, SCO2, MALSU1, MTA2, HSP90AA1, ASPH, ALG1, HNRNPM, IMPDH2, DNAJA3, RPL6, SKP1, TOMM22, HSPA1B, TUBB6, RPL23A, HADHA, CDIPT, C3, KRTCAP2, RPL8, PYCR2, GADD45GIP1, PCCB, ACADVL,
MTIF2, MRPS31, ARL8A, PRKDC, YARS2, MRPS2, ME2, ESYT2, RPLP2, MAIP1, GTF3C3, RAB1B, TIMM21, MRPS9, MCU, TTC1, RPL27, RPL13, DAD1, RPLP1, RAD23A, MRPL28, OSBPL8, ATP5F1D, SLC25A4,
PTCD3, PCBP1, EEF2, DPM1, ELOC, MRPL43, MRPL13, PABPC1, TIMM10, CALM1, FANCD2, RPL26, PUSL1, SSR1, DHRS7B, RANBP1, RPS27, METTL17, RPL5, ATP2A2, YME1L1, RAB14, NDUFS8, KPNB1, ALDH1B1,
ATP1A1, TWNK, CCT7, UBE2C, VAT1, SLC25A1, STAT3, CHCHD1, CYB5R3, MRPS18B, MRM1, HSD17B12, MCCC2, ACOT8, ECI1, IGF2BP2, HSD17B10, PPP2CB, MRPL22, YBX1, RPL35, RPL19, AGK, TUFM, MAD2L1,
PPP6C, RPSA, FARS2, ECH1, ATP5F1B, FASTKD2, DNAJA4, HNRNPDL, MRPL18, MCAT, MRPL46, EEF1B2, TOMM70, MRPS11, CHCHD3, MRPS15, RAB11A, CLTA, MRPL27, PDK3, PHGDH, XPOT, UQCRFS1, RUVBL1, TFRC,
RANBP9, AARS2, SRSF2, UQCRC2, TEFM, MRPS25, RPS14, SLC1A5, DDX28, MRPL9, CCDC124, ALDH2, COX5A, HNRNPK, THNSL1, LRPPRC, AURKB, XPO5, MRPL16, MRPL48, PHB2, ISCA1, HSP90AB1, CCT5, HADHB,
ABCB7, COXFA4, MMAB, GRSF1, MRPS30, DNAJA2, CLPP, PPP2R5C, SLC25A3, MTPAP, AUP1, UQCRC1, NGRN, NAP1L1, SEC61A1, ATP5PD, GCN1, PMPCA, COX4I1, PNKD, SEC61B, TUBB4A, MRPS28, HK1, USP7,
SHMT2, GRPEL1, MRPL4, MRPL2, COX17, MRPL21, CHCHD6, SACM1L, ACAD9, MOV10, VDAC3, MRPL32, PGRMC1, MRPS16, CCDC85C, HSPA9, ETFA, DNAJA1, TNS2, TARS2, XRCC5, DNAJC7, MTG1, VARS2, TUBB,
NOMO3, ATP5F1A, GID8, PNPT1, BAX, RPL15, TMED10, PRDX4, NOA1, EPHX1, SUCLA2, ACTB, MLF2, RPL12, SDF4, MMS19, GTF3C5, MRRF, IRS4, MRPS18A, CCDC47, YWHAZ, RPL36, SSR3, MRPL24,
NME4, NDUFAF3, RPN1, TIMM50, PSMD2, ERLIN2, PGAM5, BAG2, CLPX, M6PR, MRPL54, MRPL17, ATXN10, MRPL15, AIFM1, SFXN1, ATP5PF, GIGYF1, ECPAS, TMLHE, MRPS6, MRPS23, TM9SF2, ALDH1L2, SSBP1,
NDUFAF4, MRPS34, MRPL11, MTRES1, DHRS7, TUBB2A, SLC37A4, DBT, RPL22, SLC25A11, POLDIP2, SDHA, ATP5MF, RPL3, STAT2, ALDH18A1, PTRH2, AFG3L2, DHX30, HSPA6, IARS1, PSMD6, NDUFS7, HDHD5, XPO1,
MRPL44, NDUFS2, RAB10, ZMPSTE24, HSPD1, ERAL1, SARS2, ARCN1, ATP1B3, PARP1, STOML2, TIMM23, PCNA, HNRNPD, BZW1, MRPL10, RPL23, ATP5F1C, EIF2S1, FANCI, MMUT, HARS2, DAP3, SRPRB, NUCLEOLIN,
OAT, MRPS5, LAMP1, TUBB3, SUPV3L1, RPS3A, FKBP8, ALYREF, CHP1, SEC22B, STUB1, NDUFA5, SPTLC1, PCYOX1, LMAN1, OXA1L, ELOB, TNPO2, RPL18, TMEM33, NDUFV1, HACD3, MRM3, GNB3, RPL17,
ATP5PO, GTPBP10, FASTKD1, GLUD1, RPN2, IRAK1, SLC25A12, TMED2, PARS2, RPUSD4, PUS1, SERBP1, MRPL51, NDUFA13, RPUSD3, SLC3A2, MRPL55, RARS2, CEPT1, KPNA2, FAM162A, RPS4X, SYNGR1, LONP1, ATP5PB,
TOP1, TMEM205, MRPL49, STIP1, RAB5C, RPS28, AASS, MLLT11, RBBP4, CLPB, MRPL40, TRUB2, CYB5B, MRPL3, DLD, MRPS27, ST13, DNAJC11, NSUN4, MRPL12, RCC1L, NDUFS1, FAM186B, MRPL39, VAMP3,
NUP205, VAPA, IMMT, HSPBP1, LMAN2, PRDX5, NDUFA8, SCAMP3, PPP2R1B, CSE1L, TRMT10C, TAGLN2, PMPCB, AP2M1, RBFA, NIPSNAP1, TUBB4B, TMX1, LETM1, VDAC1, RPS6, VIM, MRPS24, PRORP, KARS1,
GLDC, COQ8A, SV2A, SMC4, RFT1, POLRMT, SLC25A10, HM13, BSG, UBC, ATP5MG, EMD, MRPS21, ATAD3A, PTCD1, RAB21, TXN, TNPO3, MRPS26, MRPS22, MARS1, RPL4, MRPL41, TRIM28, MRPL19,
NDUFA9, MRPL1, MRPS14, NDUFS3, MRPL58, ZNG1F, RAB6A, MRPL20, CCT2, RPL7, ATXN2L
